CPLX3
Homo sapiens, Enrichr library BioPlex 2017

Set type: proteins that physically interact with the named protein or belong to its complex
Resource: http://bioplex.hms.harvard.edu/

Genes (17):
ACP3, ARL8B, CIAO1, DSG4, DUSP14, FHL2, GNB2, HEPHL1, LRRC15, LYG2, OTUB2, PKP3, SELENBP1, SERPINB5, SIRT5, TRIM29, VSIG8
